Structure: heart (part 5 of 12)
Species: Mus musculus
Database: Alliance of Genome Resources curated wild-type expression
Identifier: EMAPA:16105
Parent terms: is a organ; part of cardiovascular system; part of heart and pericardium
Child terms with annotated genes: cardiogenic plate (55); heart mesentery (34); primitive heart tube (579); sinus venosus (91); bulbus cordis (61); common atrial chamber (143); outflow tract (396); primitive ventricle (321); atrioventricular canal (202); heart atrium (1369); bulboventricular groove (4); endocardial cushion (222); heart ventricle (1559); bulboventricular region (14); bulbar cushion (11); endocardial tissue (62); heart valve (393); aortic sinus (1); endocardial tube (77); endocardial lining (261); cardiac jelly (12); cardiac muscle tissue (631); coronary vascular plexus (6); heart blood vessel (71); heart septum (148); impulse conducting system (40); heart mesenchyme (37); cardiac fibrous skeleton (1); cardiac interstitium (8); heart valve primordium (9); heart endothelium (29); secondary heart field (74); heart apex (21); primary heart field (14); heart trabecula (119); atrioventricular sulcus (10)
Aspect: anatomical structure
Further genes annotated only to more specific terms: 370

Genes expressed here, continued:
- Gata1: (TS20, RT-PCR) PMID:10529424; (TS28, RT-PCR) PMID:17964124; 9 more
- Gata2: (TS19, knock-in reporter) PMID:16461905; (TS22, RNA in situ) PMID:14681479; 5 more
- Gata3: (TS22, RNA in situ) PMID:14681479; (TS17, RNA in situ) PMID:20059953; 3 more
- Gata3un: (TS28, RT-PCR) PMID:28819115
- Gata4: (TS20, immunohistochemistry) PMID:12163407; (TS16, RNA in situ) PMID:8045339; 72 more
- Gata5: (TS20, RT-PCR) PMID:17274974; (TS20, RT-PCR) PMID:21839733; 13 more
- Gata6: (TS14, RNA in situ) PMID:11245568; (TS14, RNA in situ) PMID:10608869; 33 more
- Gata6os: (TS20, RT-PCR) PMID:24939938; (TS28, RT-PCR) PMID:24939938
- Gatad1: (TS28, northern) PMID:12062807
- Gatd3a: (TS17, RNA in situ) PMID:12466854; (TS28, RT-PCR) PMID:12466854
- Gba1: (TS28, northern) PMID:11749048; (TS26, RNA in situ) PMID:11749048
- Gbe1: (TS25, RT-PCR) PMID:27215380
- Gbp2: (TS22, RNA in situ) PMID:14681479
- Gbx2: (TS15, RNA in situ) PMID:8601031
- Gcat: (TS22, RNA in situ) PMID:14681479
- Gcdh: (TS28, RT-PCR)
- Gch1: (TS22, RNA in situ) PMID:14681479; (TS28, RT-PCR) PMID:25557619
- Gck: (TS22, RNA in situ) PMID:17626619; (TS25, RT-PCR) PMID:27215380; 1 more
- Gclc: (TS24, immunohistochemistry) PMID:11933164
- Gcn1: (TS26, RT-PCR) PMID:32324833
- Gcnt1: (TS22, RNA in situ) PMID:14681479
- Gcnt2: (TS12, immunohistochemistry) PMID:1964408
- Gcsam: (TS28, RT-PCR)
- Gdap2: (TS28, northern) PMID:10217254
- Gde1: (TS26, northern) PMID:41213800
- Gdf15: (TS28, RT-PCR) PMID:10524241
- Gdf3: (TS28, northern) PMID:12787504
- Gdi1: (TS22, northern) PMID:7543319; (TS28, northern) PMID:7543319
- Gdi2: (TS22, northern) PMID:7543319; (TS22, RNA in situ) PMID:14681479; 1 more
- Gdnf: (TS28, RT-PCR)
- Gemin2: (TS20, RT-PCR) PMID:19998061; (TS19, RT-PCR) PMID:19998061; 1 more
- Gen1 (GEN1, Holliday junction 5' flap endonuclease): (TS26, RT-PCR) PMID:27694478; (TS27, RT-PCR) PMID:27694478
- Get1: (TS28, RT-PCR) PMID:12466854; (TS17, RNA in situ) PMID:12466854; 1 more
- Gfap: (TS22, RNA in situ) PMID:14681479
- Gfod1: (TS28, knock-in reporter) PMID:24194600
- Gfpt1: (TS28, knock-in reporter) PMID:24194600
- Gfra2: (TS28, northern) PMID:9452475
- Gga1: (TS28, RT-PCR) PMID:22291915; (TS28, western) PMID:22291915
- Gga2: (TS28, RT-PCR) PMID:22291915; (TS28, western) PMID:22291915
- Gga3: (TS28, RT-PCR) PMID:22291915; (TS28, western) PMID:22291915
- Ggnbp2: (TS28, RT-PCR) PMID:8842733
- Ggps1: (TS15, RT-PCR) PMID:29444209; (TS26, western) PMID:29444209; 13 more
- Ghitm: (TS28, northern) PMID:16412389; (TS22, RNA in situ) PMID:14681479
- Ghr: (TS28, RNase protection) PMID:7835269; (TS28, RT-PCR)
- Gigyf1: (TS28, northern) PMID:12771153
- Gigyf2: (TS28, northern) PMID:12771153
- Gimap6: (TS28, knock-in reporter) PMID:24194600
- Ginm1: (TS28, knock-in reporter) PMID:24194600
- Gins1: (TS22, RNA in situ) PMID:14681479
- Gins2: (TS28, RT-PCR) PMID:22403008
- Gins3: (TS27, RT-PCR) PMID:27694478; (TS26, RT-PCR) PMID:27694478
- Gipc1: (TS28, northern) PMID:15527962; (TS27, western) PMID:10318831; 2 more
- Gipc2: (TS28, western) PMID:10318831
- Gipc3 (GIPC PDZ domain containing family, member 3): (TS28, RT-PCR) PMID:11836631
- Gja1: (TS22, northern) PMID:8601030; (TS13, RT-PCR) PMID:10903175; 52 more
- Gja10: (TS28, northern) PMID:10329667
- Gja4: (TS26, RT-PCR) PMID:10842360; (TS26, RT-PCR) PMID:17618853; 22 more
- Gja5: (TS28, northern) PMID:8601030; (TS15, RT-PCR) PMID:9285645; 25 more
- Gjc1: (TS13, RT-PCR) PMID:10903175; (TS13, RT-PCR) PMID:10381888; 27 more
- Gjd3: (TS21, RNA in situ) PMID:19592579; (TS28, western) PMID:30765799
- Gjd4: (TS27, western) PMID:15466892; (TS27, RT-PCR) PMID:15466892; 1 more
- Gk: (TS27, RT-PCR) PMID:15845384; (TS27, RT-PCR) PMID:25505152; 5 more
- Gkap1 (G kinase anchoring protein 1): (TS28, knock-in reporter) PMID:24194600
- Gla: (TS28, RT-PCR)
- Gldn: (TS28, RT-PCR) PMID:12642876
- Glg1: (TS28, northern) PMID:20023171
- Gli2: (TS20, RT-PCR) PMID:24016759
- Glipr2: (TS28, RT-PCR) PMID:33222586
- Glis1: (TS28, northern) PMID:12042312
- Glis3: (TS28, northern) PMID:14500813
- Glmp: (TS28, northern) PMID:11444019
- Glrp1: (TS28, RT-PCR)
- Glrx3: (TS28, knock-in reporter) PMID:24194600; (TS28, northern) PMID:21575136
- Gls (glutaminase): (TS22, RNA in situ) PMID:14681479; (TS20, RT-PCR) PMID:35237793
- Glud1: (TS22, RNA in situ) PMID:14681479; (TS20, RT-PCR) PMID:35237793
- Gm11837 (predicted gene 11837): (TS28, RT-PCR) PMID:29716997
- Gm12606: (TS21, RT-PCR) PMID:29209359
- Gm12678: (TS28, RT-PCR) PMID:29716997
- Gm12680: (TS28, RT-PCR) PMID:29716997
- Gm12962: (TS28, RT-PCR) PMID:29716997
- Gm12999: (TS28, RT-PCR) PMID:29716997
- Gm13855: (TS28, RT-PCR) PMID:29716997
- Gm15318: (TS28, RT-PCR) PMID:29716997
- Gm16010: (TS28, RT-PCR) PMID:29716997
- Gm16163: (TS28, RT-PCR) PMID:29716997
- Gm16310: (TS28, RT-PCR) PMID:29716997
- Gm17501: (TS28, RT-PCR) PMID:29716997
- Gm19656: (TS28, RT-PCR) PMID:34861058
- Gm20036: (TS22, RT-PCR) PMID:24375461; (TS19, RT-PCR) PMID:24375461; 1 more
- Gm20186: (TS22, RNA in situ) PMID:14681479
- Gm20544: (TS28, RT-PCR) PMID:36134711; (TS25, RT-PCR) PMID:36134711
- Gm20634: (TS28, RT-PCR) PMID:29716997
- Gm2a: (TS28, northern) PMID:7713516
- Gm30263: (TS28, RT-PCR) PMID:23040067
- Gm34030: (TS15, RT-PCR) PMID:31422919
- Gm40264 (predicted gene, 40264): (TS28, RT-PCR) PMID:28335007
- Gm41584: (TS28, RT-PCR) PMID:23040067
- Gm43190: (TS28, RT-PCR) PMID:29716997
- Gm44934: (TS28, RT-PCR) PMID:34861058
- Gm45188: (TS28, RT-PCR) PMID:34861058
- Gm773: (TS28, RT-PCR) PMID:34326397
- Gm8154: (TS26, RT-PCR) PMID:24375461; (TS22, RT-PCR) PMID:24375461; 1 more
- Gmcl1: (TS28, northern) PMID:10448096
- Gmeb2: (TS19, RNA in situ) PMID:20059953; (TS17, RNA in situ) PMID:20059953
- Gmfb: (TS22, RT-PCR) PMID:11435704; (TS28, northern) PMID:11435704
- Gmfg: (TS28, northern) PMID:16873721; (TS22, RT-PCR) PMID:11435704
- Gmnn: (TS15, RNA in situ) PMID:22335560; (TS28, western) PMID:16924111; 1 more
- Gmppa (GDP-mannose pyrophosphorylase A): (TS28, northern) PMID:24035193
- Gmppb: (TS22, RNA in situ) PMID:14681479
- Gmps: (TS22, RNA in situ) PMID:14681479
- Gna11: (TS15, RT-PCR) PMID:9687499
- Gna12: (TS16, RT-PCR) PMID:15778864; (TS28, RT-PCR) PMID:41666193; 1 more
- Gna14: (TS15, RT-PCR) PMID:9687499
- Gnai2: (TS22, RNA in situ) PMID:14681479
- Gnao1: (TS22, RNA in situ) PMID:14681479; (TS28, knock-in reporter) PMID:24194600; 1 more
- Gnaq: (TS15, RT-PCR) PMID:9687499
- Gnas: (TS27, RT-PCR) PMID:17557924; (TS28, RT-PCR) PMID:17557924; 1 more
- Gnb1: (TS28, RT-PCR); (TS27, RT-PCR) PMID:20186915
- Gnb1l: (TS28, northern) PMID:11350118; (TS17, RNA in situ) PMID:14614146; 2 more
- Gnb2: (TS27, RT-PCR) PMID:20186915
- Gnb3: (TS27, RT-PCR) PMID:20186915
- Gnb4: (TS27, RT-PCR) PMID:20186915
- Gnb5: (TS27, RT-PCR) PMID:20186915
- Gne: (TS23, RT-PCR) PMID:41666193; (TS28, RT-PCR) PMID:41666193; 3 more
- Gnmt: (TS28, RT-PCR) PMID:15939374
- Gnpda1 (glucosamine-6-phosphate deaminase 1): (TS28, northern) PMID:10964516
- Gnpnat1: (TS22, RNA in situ) PMID:14681479; (TS28, northern) PMID:10777580
- Gnptg: (TS28, RT-PCR) PMID:15716021
- Golga3: (TS28, knock-in reporter) PMID:24194600
- Golga4: (TS22, RNA in situ) PMID:14681479
- Golga5 (golgin A5): (TS28, knock-in reporter) PMID:24194600
- Golga7: (TS28, knock-in reporter) PMID:24194600
- Gosr2 (golgi SNAP receptor complex member 2): (TS28, knock-in reporter) PMID:24194600
- Got1: (TS22, RNA in situ) PMID:14681479
- Got2: (TS20, RT-PCR) PMID:35237793; (TS22, RNA in situ) PMID:14681479
- Gp1bb: (TS28, RT-PCR) PMID:11709542
- Gpat4: (TS28, northern) PMID:16449762
- Gpc4: (TS15, RNA in situ) PMID:17107664
- Gpd2: (TS22, RNA in situ) PMID:14681479
- Gpi1: (TS25, RT-PCR) PMID:27215380; (TS22, RNA in situ) PMID:17626619; 1 more
- Gpr101: (TS22, RNA in situ) PMID:14681479
- Gpr139: (TS28, RT-PCR) PMID:16378626
- Gpr142: (TS28, RT-PCR) PMID:16378626
- Gpr151: (TS28, RT-PCR)
- Gpr155: (TS28, RT-PCR) PMID:20537985
- Gpr156: (TS28, knock-in reporter) PMID:24194600
- Gpr19: (TS28, RT-PCR)
- Gpr22: (TS28, knock-in reporter) PMID:24194600
- Gpr34: (TS28, RT-PCR) PMID:16338117
- Gpr6: (TS28, RT-PCR); (TS28, northern) PMID:14592418
- Gpr65: (TS28, RT-PCR)
- Gpr75: (TS28, RT-PCR) PMID:17001303
- Gpr83 (G protein-coupled receptor 83): (TS28, RT-PCR)
- Gpr88: (TS22, RNA in situ) PMID:14681479
- Gprc5a: (TS28, northern) PMID:15677768
- Gprc5b: (TS28, RT-PCR) PMID:15677768
- Gprc5c: (TS28, northern) PMID:15677768
- Gprc5d: (TS28, RT-PCR) PMID:15677768
- Gprc6a: (TS28, RT-PCR) PMID:15816861
- Gps1: (TS28, western) PMID:15183309
- Gpsm2: (TS28, northern) PMID:12571286
- Gpx1: (TS26, northern) PMID:8165054; (TS25, RNA in situ) PMID:15789223; 13 more
- Gpx2: (TS15, RNA in situ) PMID:21323725; (TS26, RNA in situ) PMID:21323725; 7 more
- Gpx3: (TS28, northern) PMID:9508085; (TS28, knock-in reporter) PMID:24194600; 4 more
- Gpx4: (TS15, immunohistochemistry) PMID:25313597; (TS19, RNA in situ) PMID:16458079; 23 more
- Gpx6: (TS22, RNA in situ) PMID:14681479
- Gpx7: (TS22, RNA in situ) PMID:14681479
- Gpx8 (glutathione peroxidase 8 (putative)): (TS22, RNA in situ) PMID:14681479
- Grb10: (TS22, immunohistochemistry) PMID:12829789; (TS22, knock-in reporter) PMID:12829789; 1 more
- Grb2: (TS28, RT-PCR); (TS15, RNA in situ) PMID:7689150; 3 more
- Grcc10: (TS17, RNA in situ) PMID:26238476; (TS28, knock-in reporter) PMID:24194600
- Grhl1: (TS20, RNA in situ) PMID:16831572; (TS25, RNA in situ) PMID:16831572; 3 more
- Grhl3: (TS20, RNA in situ) PMID:16831572; (TS23, RNA in situ) PMID:16831572; 1 more
- Gria1: (TS22, RNA in situ) PMID:14681479
- Grik5: (TS28, RT-PCR)
- Grin1 (glutamate receptor, ionotropic, NMDA1 (zeta 1)): (TS22, RNA in situ) PMID:14681479
- Grin2c: (TS28, RT-PCR)
- Gripap1: (TS28, RT-PCR) PMID:19075228; (TS22, RT-PCR) PMID:19075228; 2 more
- Grk5 (G protein-coupled receptor kinase 5): (TS28, RT-PCR); (TS28, northern) PMID:10506199; 1 more
- Grk6: (TS28, northern) PMID:10506199
- Grm1: (TS28, RT-PCR)
- Grm3: (TS28, RT-PCR); (TS22, RNA in situ) PMID:14681479
- Grm7: (TS28, RT-PCR)
- Grsf1: (TS28, RT-PCR) PMID:18593884
- Gsc: (TS20, RT-PCR) PMID:10330498; (TS17, RT-PCR) PMID:10330498; 2 more
- Gsdmd: (TS28, northern) PMID:17350798
- Gsdme: (TS28, RT-PCR); (TS28, northern) PMID:8649829
- Gsk3a: (TS25, RT-PCR) PMID:27215380
- Gsk3b: (TS28, western) PMID:20665729; (TS28, western) PMID:12065620; 7 more
- Gskip: (TS27, RT-PCR) PMID:26582204; (TS26, western) PMID:26582204; 3 more
- Gsn: (TS28, western) PMID:9819354; (TS28, northern) PMID:7720072; 3 more
- Gsta1: (TS22, RNA in situ) PMID:14681479
- Gsta13: (TS22, RNA in situ) PMID:14681479
- Gsta2: (TS22, RNA in situ) PMID:14681479
- Gsta4: (TS22, RNA in situ) PMID:14681479
- Gstm2: (TS22, RNA in situ) PMID:14681479
- Gstm6: (TS21, RT-PCR) PMID:19098141
- Gsto2: (TS22, RNA in situ) PMID:14681479
- Gstp2: (TS22, RNA in situ) PMID:14681479
- Gstt2: (TS28, RT-PCR)
- Gsx1: (TS22, RNA in situ) PMID:14681479
- Gtf2a1: (TS28, RT-PCR) PMID:16412700
- Gtf2i: (TS28, RT-PCR) PMID:19111598; (TS20, immunohistochemistry) PMID:20642858; 2 more
- Gtf2ird1: (TS15, immunohistochemistry) PMID:12971990; (TS19, immunohistochemistry) PMID:12971990; 14 more
- Gtpbp10: (TS28, knock-in reporter) PMID:24194600
- Gtsf1l: (TS28, RT-PCR) PMID:17919994
- Guca2a: (TS23, RNA in situ) PMID:21267068
- Gucy1a1: (TS22, RNA in situ) PMID:14681479
- Gucy1b1 (guanylate cyclase 1, soluble, beta 1): (TS22, RNA in situ) PMID:14681479
- Gucy2g: (TS28, RT-PCR) PMID:14713286
- Guk1: (TS22, RNA in situ) PMID:14681479
- Gusb: (TS22, RNA in situ) PMID:14681479
- Gyg1: (TS28, knock-in reporter) PMID:24194600; (TS20, knock-in reporter) PMID:27626380; 1 more
- Gys1: (TS25, RT-PCR) PMID:27215380; (TS22, RNA in situ) PMID:14681479
- Gys2: (TS25, RT-PCR) PMID:27215380
- Gzf1: (TS17, RNA in situ) PMID:20059953; (TS28, northern) PMID:14522971
- H13: (TS28, RT-PCR) PMID:16730383; (TS26, RT-PCR) PMID:24063864; 5 more
- H19: (TS22, RNA in situ) PMID:1811930; (TS22, RT-PCR) PMID:20168089; 6 more
- H19os: (TS26, RT-PCR) PMID:18794369; (TS28, RT-PCR) PMID:18794369; 1 more
- H1f10: (TS21, immunohistochemistry) PMID:28766996; (TS17, immunohistochemistry) PMID:28766996
- H2-Ab1: (TS28, RT-PCR) PMID:31202927
- H2-D1: (TS28, RT-PCR) PMID:18416856; (TS28, RT-PCR)
- H2-DMa: (TS28, RT-PCR)
- H2-DMb1: (TS28, RT-PCR)
- H2-K1: (TS28, RT-PCR) PMID:18416856; (TS28, RT-PCR) PMID:15112104
- H2-M2: (TS28, RT-PCR) PMID:18416856
- H2-M3: (TS28, RT-PCR) PMID:18416856
- H2-Q: (TS28, northern) PMID:12051830
- H2-Q1: (TS28, RT-PCR) PMID:18416856
- H2-Q10: (TS28, RT-PCR) PMID:18416856
- H2-Q2: (TS28, RT-PCR) PMID:18416856
- H2-Q4: (TS28, RT-PCR) PMID:18416856
- H2-Q5: (TS28, RT-PCR) PMID:18416856
- H2-Q6 (histocompatibility 2, Q region locus 6): (TS28, RT-PCR) PMID:18416856
- H2-Q7: (TS28, RT-PCR) PMID:18416856
- H2-T22: (TS28, RT-PCR) PMID:18416856
- H2-T23 (histocompatibility 2, T region locus 23): (TS28, RT-PCR) PMID:18416856
- H2-T24: (TS28, RT-PCR) PMID:18416856
- H2-T27: (TS28, RT-PCR) PMID:18416856
- H2ax: (TS24, immunohistochemistry) PMID:37067297; (TS22, immunohistochemistry) PMID:37067297; 3 more
- H2az1: (TS24, western) PMID:33913477; (TS20, western) PMID:33913477; 3 more
- H2bc4: (TS17, RNA in situ) PMID:12466854; (TS22, RNA in situ) PMID:14681479; 1 more
- H3c2: (TS28, RT-PCR) PMID:26159997
- H3c6: (TS28, RT-PCR) PMID:26159997
- H3f3a: (TS28, RT-PCR) PMID:26159997; (TS21, RNA in situ) PMID:9415489
- H3f3b: (TS28, RT-PCR) PMID:26159997
- H4c1: (TS28, RT-PCR) PMID:21605641; (TS27, RT-PCR) PMID:21605641
- H4c11: (TS28, RT-PCR) PMID:21605641; (TS27, RT-PCR) PMID:21605641
- H4c12: (TS28, RT-PCR) PMID:21605641; (TS27, RT-PCR) PMID:21605641
- H4c14 (H4 clustered histone 14): (TS28, RT-PCR) PMID:21605641; (TS27, RT-PCR) PMID:21605641
- H4c16: (TS28, RT-PCR) PMID:21605641; (TS27, RT-PCR) PMID:21605641
- H4c17: (TS27, RT-PCR) PMID:21605641; (TS28, RT-PCR) PMID:21605641
- H4c2: (TS27, RT-PCR) PMID:21605641; (TS28, RT-PCR) PMID:21605641
- H4c3: (TS28, RT-PCR) PMID:21605641; (TS27, RT-PCR) PMID:21605641
- H4c4: (TS28, RT-PCR) PMID:21605641; (TS27, RT-PCR) PMID:21605641
- H4c6: (TS27, RT-PCR) PMID:21605641; (TS28, RT-PCR) PMID:21605641
- H4c8: (TS27, RT-PCR) PMID:21605641; (TS28, RT-PCR) PMID:21605641
- H4c9: (TS27, RT-PCR) PMID:21605641; (TS28, RT-PCR) PMID:21605641
- H6pd: (TS25, RT-PCR) PMID:27215380
- Hacd1: (TS20, knock-in reporter) PMID:26160855; (TS28, northern) PMID:10644438; 1 more
- Hacd3: (TS28, RT-PCR) PMID:17431699; (TS21, RT-PCR) PMID:17431699
- Hadh: (TS28, RT-PCR)
- Hadha: (TS27, northern) PMID:11390422; (TS26, RT-PCR) PMID:27694478; 4 more
- Hadhb: (TS27, western) PMID:11390422; (TS26, RT-PCR) PMID:27694478; 2 more
- Hagh: (TS22, RNA in situ) PMID:14681479
- Hamp: (TS28, RT-PCR) PMID:18664504
- Hand1: (TS15, RNA in situ) PMID:9576835; (TS15, RNA in situ) PMID:9811571; 36 more
- Hand2: (TS26, RT-PCR) PMID:15172687; (TS24, RT-PCR) PMID:31273086; 40 more
- Hand2os1: (TS20, RT-PCR) PMID:31273086; (TS17, RNA in situ) PMID:27783597; 9 more
- Hapln1: (TS21, western) PMID:17822691
- Hars1: (TS28, RT-PCR); (TS22, RNA in situ) PMID:14681479
- Has1: (TS18, immunohistochemistry) PMID:24057227; (TS14, immunohistochemistry) PMID:24057227; 1 more
- Has2: (TS13, RNA in situ) PMID:10930438; (TS28, northern) PMID:8798545; 7 more
- Has3: (TS23, immunohistochemistry) PMID:24057227; (TS18, immunohistochemistry) PMID:24057227; 1 more
- Hba: (TS28, northern) PMID:8838797
- Hba-x: (TS15, RNA in situ) PMID:10079226
- Hbb-b1 (hemoglobin, beta adult major chain): (TS20, RT-PCR) PMID:10529424
- Hbb-bh1: (TS20, RT-PCR) PMID:10529424; (TS13, RT-PCR) PMID:10529424; 3 more
- Hbb-bh2: (TS20, knock-in reporter) PMID:24194600
- Hbegf: (TS28, northern) PMID:20530548; (TS28, RT-PCR) PMID:18069687
- Hbp1: (TS23, RNA in situ) PMID:21267068
- Hccs: (TS28, RT-PCR)
- Hcn1: (TS28, RT-PCR) PMID:16985003; (TS25, RT-PCR) PMID:16985003; 1 more
- Hcn2 (hyperpolarization-activated, cyclic nucleotide-gated K+ 2): (TS23, RT-PCR) PMID:15240882; (TS28, RT-PCR) PMID:14633990; 5 more
- Hcn3: (TS25, RT-PCR) PMID:16985003; (TS28, RT-PCR) PMID:16985003
- Hcn4: (TS28, RNA in situ) PMID:14643687; (TS11, RNA in situ) PMID:14643687; 9 more
- Hdac10: (TS28, northern) PMID:11677242; (TS28, knock-in reporter) PMID:24194600
- Hdac2: (TS27, immunohistochemistry) PMID:20833366; (TS24, western) PMID:20833366
- Hdac3: (TS28, RT-PCR) PMID:28077597
- Hdac6: (TS28, western) PMID:21791548
- Hdac9: (TS28, northern) PMID:11390982; (TS28, RT-PCR) PMID:22442009; 1 more
- Hdc: (TS22, RNA in situ) PMID:14681479; (TS28, RT-PCR) PMID:27914912
- Hddc2: (TS15, RT-PCR) PMID:32035085
- Hddc3: (TS28, western) PMID:36929003
- Hdgf: (TS28, western) PMID:18570251
- Hdnr: (TS13, RNA in situ) PMID:31784461; (TS16, RNA in situ) PMID:31422919; 3 more
- Hectd1: (TS28, RT-PCR) PMID:31301385
- Hectd4: (TS22, RT-PCR) PMID:20168089
- Heg1: (TS28, knock-in reporter) PMID:24194600
- Helt: (TS28, RT-PCR) PMID:14764602
- Hemgn (hemogen): (TS28, knock-in reporter) PMID:24194600
- Hemk2: (TS28, RT-PCR) PMID:12466854; (TS17, RNA in situ) PMID:12466854
- Hepacam: (TS22, RNA in situ) PMID:14681479
- Hephl1: (TS28, RT-PCR) PMID:20685892
- Herc2: (TS28, knock-in reporter) PMID:27528230
- Hes1: (TS15, RT-PCR) PMID:14702043; (TS20, western) PMID:30428088
- Hes3: (TS22, RNA in situ) PMID:14681479
- Hes6: (TS25, northern) PMID:10851137
- Hexb: (TS28, northern) PMID:7918686
- Hexim1: (TS26, western) PMID:17459355; (TS21, western) PMID:18079413; 11 more
- Hexim2: (TS23, western) PMID:18079413
- Hey1: (TS23, RT-PCR) PMID:21402699; (TS17, RT-PCR) PMID:27166947; 15 more
- Hey2 (hairy/enhancer-of-split related with YRPW motif 2): (TS17, immunohistochemistry) PMID:37042466; (TS20, immunohistochemistry) PMID:37042466; 17 more
- Heyl: (TS28, northern) PMID:10860664; (TS28, northern) PMID:10588864
- Hgd: (TS22, RNA in situ) PMID:14681479
- Hgf: (TS24, RT-PCR) PMID:23548689; (TS22, RNA in situ) PMID:14681479; 3 more
- Hgs: (TS17, RT-PCR) PMID:37573008; (TS19, RT-PCR) PMID:37573008; 5 more
- Hhex: (TS15, RNA in situ) PMID:9389666; (TS13, RNA in situ) PMID:9389666; 2 more
- Hhip: (TS28, RT-PCR) PMID:31202927
- Hibadh: (TS28, knock-in reporter) PMID:24194600
- Hic1: (TS28, RT-PCR) PMID:21309068
- Hic2 (hypermethylated in cancer 2): (TS13, knock-in reporter) PMID:24748541; (TS15, RT-PCR) PMID:24748541; 4 more
- Hif1a (hypoxia inducible factor 1, alpha subunit): (TS20, western) PMID:35237793; (TS20, RT-PCR) PMID:35237793; 19 more
- Hif1an: (TS28, western) PMID:20399150
- Hikeshi (heat shock protein nuclear import factor): (TS28, RT-PCR) PMID:16157679
- Hinfp: (TS27, RT-PCR) PMID:21605641; (TS28, RT-PCR) PMID:21605641; 1 more
- Hint1: (TS28, northern) PMID:9770345; (TS28, western) PMID:9770345
- Hip1r: (TS28, western) PMID:10613908; (TS28, northern) PMID:10613908
- Hipk2: (TS28, RT-PCR) PMID:11798164; (TS28, northern) PMID:11078605
- Hira: (TS28, RNase protection) PMID:9063745; (TS16, RT-PCR) PMID:15778864; 6 more
- Hivep1 (human immunodeficiency virus type I enhancer binding protein 1): (TS27, northern) PMID:10825206
- Hivep2: (TS17, RNA in situ) PMID:20059953
- Hjv (hemojuvelin BMP co-receptor): (TS27, northern) PMID:14749425; (TS28, knock-in reporter) PMID:24194600
- Hk1: (TS28, RT-PCR) PMID:32152094; (TS22, RNA in situ) PMID:17626619; 5 more
- Hk2: (TS20, RT-PCR) PMID:35237793; (TS28, RT-PCR) PMID:32152094; 7 more
- Hk3 (hexokinase 3): (TS22, RNA in situ) PMID:17626619; (TS25, RT-PCR) PMID:27215380
- Hlcs: (TS17, RNA in situ) PMID:12466854
- Hlf (HLF transcription factor, PAR bZIP family): (TS22, RNA in situ) PMID:14681479
- Hltf (helicase-like transcription factor): (TS28, knock-in reporter) PMID:22452792; (TS15, knock-in reporter) PMID:22452792; 2 more
- Hlx: (TS20, RNase protection) PMID:1672660; (TS19, RNA in situ) PMID:20059953; 3 more
- Hmbs: (TS28, knock-in reporter) PMID:24194600
- Hmces: (TS28, RT-PCR) PMID:29020633
- Hmg20b: (TS28, northern) PMID:10486208
- Hmga1: (TS28, knock-in reporter) PMID:24194600; (TS28, northern) PMID:10767541
- Hmga2: (TS19, RNA in situ) PMID:7651535; (TS27, northern) PMID:8918814
- Hmgb1: (TS17, RNA in situ) PMID:8180479; (TS15, RNA in situ) PMID:8180479; 3 more
- Hmgcs2: (TS22, RNA in situ) PMID:14681479
- Hmgn1: (TS28, RT-PCR) PMID:12466854; (TS15, RNA in situ) PMID:16382150; 3 more
- Hmgn2: (TS22, RNA in situ) PMID:9727833; (TS28, northern) PMID:9727833; 1 more
- Hmgn5: (TS28, northern) PMID:10692437; (TS17, RNA in situ) PMID:20059953
- Hmox1: (TS17, western) PMID:40468068; (TS21, western) PMID:38266827; 4 more
- Hmox2: (TS26, immunohistochemistry) PMID:37480265; (TS26, western) PMID:37480265; 1 more
- Hmx2: (TS17, RNA in situ) PMID:20059953
- Hnf1aos1 (HNF1 homeobox A, opposite strand 1): (TS28, RT-PCR) PMID:29716997
- Hnf1b: (TS15, RNA in situ) PMID:20059953
- Hnf4a (hepatic nuclear factor 4, alpha): (TS28, immunohistochemistry) PMID:27166947; (TS13, immunohistochemistry) PMID:28501476; 1 more
- Hnf4aos: (TS28, RT-PCR) PMID:29716997
- Hnrnpa1: (TS26, western) PMID:28077597; (TS28, RT-PCR) PMID:28077597; 1 more
- Hnrnpa2b1 (heterogeneous nuclear ribonucleoprotein A2/B1): (TS28, RT-PCR) PMID:28077597; (TS28, western) PMID:28077597
- Hnrnpab: (TS28, knock-in reporter) PMID:24194600
- Hnrnpc: (TS28, knock-in reporter) PMID:24194600
- Hnrnpd: (TS28, western) PMID:11103939; (TS24, western) PMID:11103939
- Hnrnpdl (heterogeneous nuclear ribonucleoprotein D-like): (TS22, RNA in situ) PMID:14681479
- Hnrnph2: (TS27, RT-PCR) PMID:19075228; (TS26, RT-PCR) PMID:19075228; 2 more
- Hnrnpk: (TS28, northern) PMID:19170760; (TS28, northern) PMID:9185665
- Hnrnpl: (TS28, western) PMID:37148985; (TS27, western) PMID:37148985; 2 more
- Hnrnpm: (TS28, RT-PCR) PMID:15112104
- Homer1 (homer scaffolding protein 1): (TS22, RNA in situ) PMID:14681479
- Homer2: (TS28, RT-PCR) PMID:10493740
- Hopx: (TS19, knock-in reporter) PMID:12297046; (TS20, RNA in situ) PMID:12297045; 24 more
- Hoxa10: (TS17, RNA in situ) PMID:24146773; (TS17, RNA in situ) PMID:20059953
- Hoxa13: (TS28, RT-PCR)
- Hoxa2: (TS22, RNA in situ) PMID:14681479; (TS26, western) PMID:10789828
- Hoxa3: (TS20, RNA in situ); (TS28, RT-PCR)
- Hoxa4: (TS20, RNA in situ)
- Hoxa9: (TS22, RNA in situ) PMID:14681479; (TS28, northern) PMID:2891029; 1 more
- Hoxb3os: (TS28, RT-PCR) PMID:29716997
- Hoxb5: (TS27, RT-PCR) PMID:9108390; (TS21, RNase protection) PMID:1989904
- Hoxb6: (TS27, RT-PCR) PMID:9108390; (TS25, RT-PCR) PMID:9108390
- Hoxb7: (TS27, RT-PCR) PMID:9108390; (TS25, RT-PCR) PMID:9108390; 2 more
- Hoxc6: (TS20, RNA in situ) PMID:7905473
- Hoxc9: (TS17, RT-PCR) PMID:19998061; (TS19, RT-PCR) PMID:19998061; 3 more
- Hoxd3os1: (TS28, RT-PCR) PMID:29716997
- Hoxd4: (TS28, nuclease S1) PMID:2898782; (TS17, RNA in situ) PMID:20059953; 1 more
- Hp (haptoglobin): (TS28, northern) PMID:9300815
- Hpn: (TS23, RNA in situ) PMID:12744720; (TS28, RT-PCR) PMID:12744720; 1 more
- Hprt1: (TS22, RNA in situ) PMID:14681479
- Hras: (TS22, RT-PCR) PMID:12589428; (TS27, RT-PCR) PMID:28117393; 4 more
- Hrc: (TS28, RT-PCR) PMID:15777620; (TS27, RT-PCR) PMID:15777620
- Hs3st2: (TS22, RNA in situ) PMID:14681479
- Hs6st1: (TS22, RNA in situ) PMID:14681479
- Hs6st2: (TS21, RT-PCR) PMID:17198697; (TS24, RT-PCR) PMID:17198697
- Hsd11b1: (TS22, RNA in situ) PMID:14681479
- Hsd17b10: (TS22, RNA in situ) PMID:14681479
- Hsd17b12: (TS15, knock-in reporter) PMID:20130115
- Hsd17b2: (TS28, northern) PMID:9224647
- Hsd17b4: (TS28, northern) PMID:9224647
- Hsd17b7: (TS15, RNA in situ) PMID:18669642
- Hsd17b8: (TS28, RT-PCR) PMID:15112104
- Hsd3b4: (TS22, RNA in situ) PMID:14681479
- Hsd3b6: (TS22, RNA in situ) PMID:14681479
- Hsd3b7: (TS22, RNA in situ) PMID:14681479; (TS23, RNA in situ) PMID:21267068
- Hsd3b8: (TS22, RNA in situ) PMID:14681479
- Hsd3b9: (TS22, RNA in situ) PMID:14681479
- Hsf1: (TS19, immunohistochemistry) PMID:11032181; (TS22, western) PMID:11032181; 12 more
- Hsf2: (TS17, western) PMID:11032181; (TS28, RT-PCR) PMID:21690297; 18 more
- Hsf2bp: (TS17, RNA in situ) PMID:12466854
- Hsf3: (TS17, RNA in situ) PMID:20059953
- Hsp90aa1: (TS21, western) PMID:38266827; (TS24, western) PMID:38266827; 1 more
- Hsp90ab1: (TS21, western) PMID:38266827; (TS27, western) PMID:38266827; 4 more
- Hsp90b1: (TS21, western) PMID:9363855; (TS15, immunohistochemistry) PMID:9363855; 7 more
- Hspa13: (TS17, RNA in situ) PMID:12466854; (TS28, RT-PCR) PMID:12466854
- Hspa1b: (TS21, western) PMID:38266827; (TS27, western) PMID:38266827; 1 more
- Hspa1l: (TS28, RT-PCR)
- Hspa4l: (TS28, RT-PCR) PMID:17431699; (TS28, RT-PCR); 1 more
- Hspa5: (TS15, immunohistochemistry) PMID:10926097; (TS26, western) PMID:10926097; 15 more
- Hspa8: (TS24, western) PMID:11032181; (TS28, western) PMID:27215380; 10 more
- Hspa9: (TS28, western) PMID:17376863
- Hspb1: (TS28, RT-PCR); (TS25, northern) PMID:11032181; 17 more
- Hspb2: (TS28, knock-in reporter) PMID:24194600
- Hspb3: (TS28, knock-in reporter) PMID:24194600
- Hspb7: (TS22, RNA in situ) PMID:14681479
- Hspb8 (heat shock protein family B (small) member 8): (TS19, RNA in situ) PMID:22213583; (TS22, RNA in situ) PMID:14681479; 5 more
- Hspd1 (heat shock protein 1 (chaperonin)): (TS21, western) PMID:38266827; (TS24, western) PMID:38266827; 1 more
- Hspg2: (TS19, immunohistochemistry) PMID:10352025; (TS16, immunohistochemistry) PMID:8951060; 3 more
- Hsph1: (TS19, western) PMID:9431456; (TS22, western) PMID:9431456; 1 more
- Htatip2: (TS17, RNA in situ) PMID:20059953
- Htr1d (5-hydroxytryptamine (serotonin) receptor 1D): (TS28, RT-PCR)
- Htr2a: (TS14, immunohistochemistry) PMID:10978843
- Htr2b: (TS12, RNA in situ) PMID:9165122; (TS15, immunohistochemistry) PMID:9165122; 4 more
- Htr3a: (TS28, RT-PCR)
- Htr5a: (TS28, RT-PCR)
- Htr7: (TS28, RT-PCR)
- Htra1: (TS20, immunohistochemistry) PMID:15557215; (TS12, immunohistochemistry) PMID:15557215
- Htra4: (TS28, RT-PCR) PMID:26353049; (TS28, western) PMID:26353049; 1 more
- Htt: (TS26, northern) PMID:8528205; (TS28, RT-PCR) PMID:15200234; 1 more
- Hunk: (TS17, RNA in situ) PMID:12466854; (TS28, RT-PCR) PMID:12466854
- Hus1: (TS28, northern) PMID:10395797
- Hyal2: (TS28, RT-PCR) PMID:18772348
- Hyal3: (TS28, knock-in reporter) PMID:24194600
- Hyls1: (TS20, RNA in situ) PMID:15843405
- Ica1: (TS28, northern) PMID:8603775; (TS28, RT-PCR) PMID:8603775; 2 more
- Ice2: (TS28, northern) PMID:11297529
- Icosl: (TS28, northern) PMID:11390480; (TS28, northern) PMID:10657606; 1 more
- Id1: (TS28, RT-PCR); (TS28, northern) PMID:1426618; 3 more
- Id2: (TS17, RT-PCR) PMID:21597012; (TS20, RNA in situ) PMID:7637581
- Id3: (TS28, northern) PMID:2000388; (TS17, RT-PCR) PMID:21597012; 5 more
- Id4: (TS28, northern) PMID:8139914; (TS28, northern) PMID:9838043
- Ide (insulin degrading enzyme): (TS22, RNA in situ) PMID:14681479
- Idh1: (TS25, RT-PCR) PMID:27215380; (TS22, RNA in situ) PMID:14681479
- Idh2: (TS28, western) PMID:25218477; (TS28, knock-in reporter) PMID:24194600; 5 more
- Idh3a: (TS25, RT-PCR) PMID:27215380; (TS22, RNA in situ) PMID:14681479; 1 more
- Idh3b: (TS25, RT-PCR) PMID:27215380; (TS22, RNA in situ) PMID:17626619
- Idh3g: (TS25, RT-PCR) PMID:27215380; (TS22, RNA in situ) PMID:17626619
- Ifit1 (interferon-induced protein with tetratricopeptide repeats 1): (TS22, RNA in situ) PMID:14681479
- Ifitm1: (TS28, RT-PCR) PMID:18505827
- Ifitm2: (TS28, RT-PCR) PMID:18505827
- Ifitm3: (TS28, RT-PCR) PMID:18505827
- Ifitm5: (TS28, RT-PCR) PMID:18505827
- Ifitm6: (TS28, RT-PCR) PMID:18505827
- Ifnar1: (TS27, northern) PMID:12584606; (TS28, northern) PMID:12584606; 3 more
- Ifnar2: (TS28, northern) PMID:11154225
- Ifngr2: (TS22, RNA in situ) PMID:14681479; (TS28, RT-PCR) PMID:12466854; 1 more
- Ift140: (TS28, RT-PCR) PMID:31238004
- Ift172: (TS28, knock-in reporter) PMID:24194600
- Ift38: (TS28, RT-PCR) PMID:23351563; (TS28, knock-in reporter) PMID:23351563
- Ift43: (TS28, knock-in reporter) PMID:24194600
- Ift46: (TS28, northern) PMID:17720815; (TS28, RT-PCR) PMID:25722189
- Ift74: (TS28, knock-in reporter) PMID:24194600
- Ift88: (TS28, knock-in reporter) PMID:24194600
- Igdcc3: (TS28, northern) PMID:11486040; (TS28, RT-PCR) PMID:9922388
- Igdcc4: (TS28, northern) PMID:10708514
- Igf1: (TS22, RT-PCR) PMID:17229811; (TS27, RT-PCR) PMID:21379568; 5 more
- Igf1r: (TS27, RT-PCR) PMID:21379568; (TS28, RT-PCR) PMID:21379568; 5 more
- Igf2 (insulin-like growth factor 2): (TS22, RNA in situ) PMID:14681479; (TS28, northern) PMID:11231066; 13 more
- Igf2bp1: (TS22, knock-in reporter) PMID:15121863; (TS20, knock-in reporter) PMID:15121863
- Igf2bp2: (TS28, western) PMID:21576258
- Igf2r: (TS22, RT-PCR) PMID:20168089; (TS21, RNA in situ) PMID:1319896; 9 more
- Igfbp2: (TS28, northern) PMID:7529732
- Igfbp3: (TS28, northern) PMID:7529732
- Igfbp4: (TS28, northern) PMID:7529732
- Igfbp5: (TS28, northern) PMID:7529732
- Igfbp6: (TS28, northern) PMID:7529732
- Igfbp7: (TS28, RT-PCR)
- Igfbpl1: (TS22, RNA in situ) PMID:14681479
- Igh-V7183: (TS28, RT-PCR)
- Ighmbp2: (TS23, western) PMID:15269181
- Igk-J: (TS28, northern) PMID:9032278
- Igkc: (TS28, northern) PMID:9032278; (TS28, RT-PCR)
- Igsf21: (TS28, western) PMID:28864826
- Iigp1: (TS23, RNA in situ) PMID:21267068; (TS22, RNA in situ) PMID:14681479
- Ikbkb: (TS25, RT-PCR) PMID:35597154
- Ikzf5: (TS20, knock-in reporter) PMID:24194600; (TS28, knock-in reporter) PMID:24194600
- Il10rb: (TS28, northern) PMID:12584606; (TS27, northern) PMID:12584606; 3 more
- Il11ra1: (TS28, northern) PMID:8662802; (TS28, RT-PCR) PMID:9073505; 1 more
- Il11ra2 (interleukin 11 receptor subunit alpha 2): (TS28, RT-PCR) PMID:8973540; (TS28, northern) PMID:8662802; 1 more
- Il13ra2: (TS28, northern) PMID:9725226; (TS28, RT-PCR) PMID:9725226
- Il15: (TS28, knock-in reporter) PMID:24194600
- Il17ra: (TS26, RT-PCR) PMID:27694478; (TS27, RT-PCR) PMID:27694478
- Il1b: (TS24, RT-PCR) PMID:1649220; (TS25, RT-PCR) PMID:1649220; 3 more
- Il1rl1: (TS28, RNase protection) PMID:8131748
- Il2rb: (TS24, RT-PCR) PMID:1649220; (TS26, RT-PCR) PMID:1649220; 3 more
- Il2rg: (TS28, RT-PCR)
- Il34 (interleukin 34): (TS28, RT-PCR) PMID:20504948
